Pyrimidine metabolism and related diseases
Homo sapiens, Harmonizome dataset WikiPathways Pathways 2024

Link: https://www.wikipathways.org/pathways/WP4225.html
Set type: pathway
Association: protein-pathway associations from curated pathways
Measurement: association by literature curation

Genes (20):
ABAT, AGXT2, ALDH6A1, CAD, CPS1, DHODH, DPYD, DPYS, GLS2, NT5C, NT5C3A, OTC, RRM1, RRM2, RRM2B, TK2, TYMP, TYMS, UMPS, UPB1
